PATZ1 (POZ/BTB and AT hook containing zinc finger 1)
Homo sapiens, ChEA3 tissue library, heart

Content: genes co-expressed with the factor in samples of this tissue

Co-expressed genes (300):
SSRP1, ZNF496, KHDRBS1, CCAR2, NUP62, UNG, LIG1, MCM7, MCM2, DDX11, NUP210, POLDIP3, LMNB1, KDM2B, SMARCB1, DNMT3A, NONO, RNPS1, KDM1A, TGIF2, SMARCA4, RTKN, ZNF48, TCF3, SNRNP200,
ZNF74, HMGB3, PFAS, SMO, CPSF1, SPAG5, CDC25A, MACROH2A2, LLGL2, QARS, TRIM28, TSPYL3, FBL, SRSF2, NELFA, RPL10A, TIMELESS, VANGL2, RPL18, GTF3C2, MCM6, GEMIN4, SLC5A6, EHMT2, KIF22,
EWSR1, EFTUD2, LMNB2, RNF44, HNRNPUL1, CACNA2D2, SMARCD1, FOXM1, MYBL2, NOLC1, BCL9, SLC25A13, NUP85, KIF2C, MKS1, RAD54L, BUD13, POLA2, NINL, TEAD2, ATXN7L3B, RUVBL1, BOD1, WDR5, CLN6,
SNRPA, LAS1L, FGFR3, PAFAH1B3, ARHGAP19, MYCN, XRCC6, TTLL4, EEF1G, RPS5, CTPS2, SF3B2, RNASEH2A, CDCA5, ZMYM3, ESPL1, UBTF, FANCA, CHST10, NFRKB, RRP1B, AAAS, CTCF, KIFC1, RPS10,
CPSF7, RABL6, DLG3, CCNB2, PBX2, FGD1, RCOR2, SEMA4C, TRAIP, MEX3A, POLE, UBE2C, SAE1, KCTD15, ZWINT, EIF3L, RPS15, GYG2, CHERP, AMBRA1, ALDH7A1, HIP1, APEX1, PAICS, HDGF,
EIF4H, HNRNPC, PYGO2, STK35, SETDB1, NIPSNAP1, DCAF15, CCDC97, EFS, INAVA, ALYREF, MOV10, RCC2, CDCA8, TTI1, DNM1, USP22, ZNRF3, RMI2, CCT2, HAPLN4, ACIN1, RPL29, KPNA2, NUP188,
AUTS2, UNK, PRR12, ZNF689, FUS, NUDT10, SARS2, NRM, PPP1R26, PCNA, PAGR1, JPT2, POC1A, DHX30, ITM2C, GMNN, PSRC1, HIC2, TYMS, RPA2, ZIK1, ZNF574, NAT10, TRIM24, GGA2,
SINHCAF, NLGN3, CNPY3, MSH2, BUB1B, CENPH, RPS6KA1, EXOSC10, CAMSAP3, TOP3B, TUBB, MAP3K9, PASK, CKS1B, SNRPB, TEDC2, ORC1, FBXO46, MED12, CRKL, CDC20, SSBP3, PRPF6, PLEKHH1, CDCA4,
KIF21B, CDCA3, INCENP, FAAH, GTSE1, H2AX, RPL12, CENPV, TMEM9, SRSF7, DBF4B, CDC25C, SFPQ, XRCC3, SMPD4, DHX34, PTOV1, IGF2BP2, STRN4, RPS18, HMGN1, CDCA7, MVB12B, SNX5, CERS1,
FOXRED2, LRRC61, CXXC5, MGME1, NME4, BRD8, HNRNPM, ABCD4, CEP72, CCNB1, SACK1H, CLK2, NLE1, VAC14, CSTF2, SACK1D, FANCE, MCM3, CHD4, NCAPG2, WDR6, IGSF3, GINS2, RPS2, RTCB,
PLCXD1, HAUS4, LARS2, MSH6, PARD6G, EFNA4, HNRNPDL, WBP11, RBM15B, GPC2, SAPCD2, XAB2, FBN3, RBBP4, LPAR2, HROB, RPL24, CHTF18, SBK1, SALL2, CDK4, PLCG1, EDC3, XRCC5, MATCAP1,
ZSCAN21, GPRIN2, B4GALNT4, CAD, RPL6, NET1, SPMIP5, PDCD11, FANCD2, CNOT3, ARHGAP44, CPSF6, CPSF4, IMPDH2, NCOA5, PRMT6, BLMH, COPS7B, BMF, DUSP16, CGNL1, KIF4A, TMEM141, UBA1, NCAPH
